Organism: Mus musculus
Source: miEAA, GO Annotations indirect mature

microRNAs (6):
mmu-miR-125b-1-3p, mmu-miR-145b, mmu-miR-181a-5p, mmu-miR-200b-3p, mmu-miR-3470a, mmu-miR-7b-5p

microRNA set: embryonic heart tube left/right pattern formation (GO:0060971)
